Caldivirga maquilingensis IC-167: curated Gene Ontology annotations
Source: UniProt-GOA
Evidence codes: ISS sequence or structural similarity

L-malate dehydrogenase (NAD+) activity (molecular function, GO:0030060)
- mdh (Malate dehydrogenase): enables, ISS

ribonucleoside triphosphate phosphatase activity (molecular function, GO:0017111)
- Cmaq_0122 (Probable inosine/xanthosine triphosphatase): enables, ISS
